Organism: Mus musculus
Source: MSigDB 2026.2.Mm, GO molecular function

Members (9):
Cebpa Rrn3 Smarca4 Smarcb1 Taf1b Taf1c Tbp Ubtf Ubtfl1

Gene set: GOMF_RNA_POLYMERASE_I_TRANSCRIPTION_REGULATORY_REGION_SEQUENCE_SPECIFIC_DNA_BINDING
RNA polymerase I transcription regulatory region sequence-specific DNA binding
Exact source: GO:0001163
